C33A
Homo sapiens, Harmonizome dataset DepMap CRISPR Gene Dependency

Link: https://depmap.org/portal/cell_line/ACH-001333
Set type: cell line
Association: gene-cell line associations by sensitivity of cell line to gene knockdown
Measurement: relative cell proliferation

Genes (719):
ZNF432 RFTN2 ELANE ACTRT1 ZNF705G ZBTB4 F2RL3 MMP9 ACTL6B CTSZ TNFRSF21 FAM24B CFD SEMA5A SALL4 PRIMPOL DLG4 INMT TEKT5 CDH7 MT1H DENND2C CYP2D6 ZNF202 C11orf52
PFKL CBR3 CA1 PLXDC1 EIF1B ANKFN1 KRT39 FCRL1 INPP4A SORCS3 SRPX2 GPR4 TBX4 HSPB1 HP1BP3 ZNF618 CAMTA1 AZU1 MMRN1 MND1 FZD8 H1-0 TRPM8 UBAP1L FKTN
FNDC11 GOLGA5 OR6C4 SPATA22 GCHFR PLEKHG1 RCAN1 CD6 NIPA2 VRK3 SLC25A47 PCDHB3 IP6K2 TRPV2 ARG2 FRAT1 LRFN2 CIMAP2 ZFP92 MST1R PTGES PHKG2 MAP1S RETN ZNF671
MROH7 CHST14 DLEU7 ATG4D TMEM178B PRKCG UEVLD TMIGD1 CXCR1 EEF1AKMT1 TRAF4 CEP20 ERBB4 PPARD BMP15 OPALIN F2RL2 LY6D PTK6 RNF114 KRT75 TMC3 TMEM37 MPST IBTK
FAM186B OR2J2 ANKRD13D HRH3 COPRS D2HGDH CAPN13 SPATA20 MLLT11 PLAC9 WNT5A P4HTM RIPPLY3 ZNF681 HACE1 ARHGEF11 ASIC2 GSTA2 HRCT1 PTGR1 CCDC61 PLD6 TOX HDHD5 GJA5
FOXC1 PNPO USP50 TSN GLS2 NLRP4 STMN4 GLYCTK COL4A3 EFEMP2 ACADM UAP1L1 TULP1 PKIG ANKRD31 BHMT GPR132 DEDD SHOC1 AGGF1 OR6C74 RSRP1 SDC3 PPFIA1 MYOF
HECW1 NSUN7 CYP2B6 SLC13A3 ZDBF2 MADCAM1 MT1F CEP164 PIP5K1C KCTD20 PYHIN1 PCED1B PCDHGA12 WDFY1 SLC43A2 PAQR7 S100Z ACRBP PLAAT4 GJA1 LASP1 DNMBP STRADA PPL HHIPL1
ADGRD1 THAP3 FAM174A PGRMC1 CDR2 TMEM94 PENK MKNK2 SCYL2 TBC1D30 CELSR3 TMEM270 GPR88 R3HDM4 TRAF7 SLC2A3 SYNE3 CRYAA GUCY2D CLDN25 BCKDHB RPL22L1 ONECUT3 CFHR2 KCNH2
OR6C3 MKNK1 GLT8D1 LIX1L FBXO24 SYT17 ALK HLA-DOB RASIP1 HSD3B7 CKAP4 ZNF37A ZYG11A ANKK1 KRT83 TRMT10A ANKRD39 REM2 CTPS2 TRAM1 ENPP5 PCLAF MYO9B TRIP10 PPP2R5B
DKKL1 CXCR4 UMOD WRN ERBIN OR52K1 PARD6G F12 COL9A3 VEGFB RNF181 SLC7A8 TRIM49B LCAT RIMKLB CD40LG SPTA1 CCNB1IP1 GPR101 PKD2L1 PPIP5K1 AIF1 HCN1 MACROH2A1 NDUFAF6
ARPC5 TMEM132A GLIPR2 MAPKAPK3 HPS5 AFTPH PLPPR3 FEZF2 MAP4K1 ARHGAP30 MRM1 SCNN1B GRN MCU C1QTNF7 SLC7A3 LRRC7 NEURL1 ADRA2C TMPRSS2 TOR1AIP2 NDUFAF5 PTCH1 DYRK1B KAZALD1
METTL21A DMTN RORC PAX2 CDH17 LPL GPR52 C11orf87 TUBB2B CCDC181 SNX13 ROPN1B IL17D CCR9 GABRR2 KLHL14 LRRC71 CES1 BBS1 CCNDBP1 TREM1 ALOXE3 CSRNP1 UPF3A TCEA1
ZSCAN21 GPATCH8 ZNF749 DZANK1 RNF26 SERHL2 ARL6IP6 PSMA8 COL8A1 IL6R CD70 KRT38 FRK PHYHIPL NXT2 GALNT16 FLYWCH1 DPY19L1 MEP1A HMOX2 XK CHRNA3 HSF4 PLA2G5 KCNA7
IL36B APOC1 ZNF804B UHMK1 SULT2B1 HTRA4 ITIH3 KIR2DL4 RIN3 TMEM185B STARD9 OR5AK2 CCT8L2 PDGFRA CLYBL SLC47A2 ZNF75D DENND11 B3GLCT SP3 EFNB3 GREM2 GABRQ RFXAP PYCARD
GRIN2D CHFR PAQR9 KIAA2013 WDR13 APOC2 EID2B RABL2B CDC50B CACNA2D3 SOD3 IFNL2 ASB16 SPRY3 H2AC21 NBEA TTC22 EMC6 CABLES1 PTGIR NEK8 TRPC6 GRK7 FOXO4 APLP2
PHF13 SQOR SEMA3E MINDY2 AGBL2 ABHD12 GSTM4 STK11 GLUL RHBDL3 SMYD5 NAB2 SERP2 HOXB9 ZNF646 MBD1 ADAMTS15 CBY1 COL8A2 PTPN22 TRIP4 TAS2R38 RALGAPB HERC5 SPATA6L
GABRP SNX15 NEK4 OR7C2 PPBP SLC30A9 CHRDL2 ZSCAN16 NR0B2 SLC25A24 ABCC11 LRRC43 ACOT8 ADAMTS9 RYR3 ANKRD34C SLC66A1 OSER1 NELL2 MUC1 CHTOP KIFC1 GORASP1 APLP1 CYP27A1
TCF21 SULF1 PRICKLE3 WNT11 TM6SF1 VSIG10L DEFB119 CA11 MEGF9 NHEJ1 SLC29A2 PCDHGC4 ZNF771 NUDT2 MTHFS OR1Q1 OR51B5 OVGP1 PPM1J NCOA7 RBM6 IL27RA THBD ODF2 KL
IRF2BP1 SESN2 FSCN2 MS4A14 IFT27 PSME1 TAC3 FXR2 ZFYVE26 PRODH2 FFAR1 TOR1AIP1 IRX3 KIAA1143 SLPI SRGN TMEM87B SPTBN5 KLK8 TOR1B TIMMDC1 ZNF648 SLC22A14 STMND1 PTAFR
CD300C CD37 ADD1 CSNK1G3 MTX1 CAP2 MLX EPB42 DYRK1A COQ3 ZNF329 HS3ST3B1 GRIN2B ASPDH SIX4 NPTX2 ERBB2 MBNL2 ENTPD6 PDLIM4 RAB35 F2 PCNT NCMAP TSFM
TAS2R9 ARHGEF4 FOXO3B UBXN1 MUC6 CC2D1B SLC16A1 POTED ZNF627 TMX1 FHDC1 STX1B MAP1A WDR76 TEDDM1 GRSF1 VPS36 STRIP2 GJA10 NFU1 FKBP11 FKRP FJX1 SPTBN1 MEP1B
PTPRZ1 GMFB CASP14 NR1I3 KRTAP19-8 TPD52L2 SLC5A5 HESX1 PFN3 TRIM5 GARIN1A CUL5 GATB SDHAF3 JPH1 ZNF821 KRTAP19-1 ANK1 FAM178B KRT40 FASTKD5 JCAD CA2 STK3 ATG16L2
COL4A4 IL37 OXSM OAT NDUFAF4 POLG KRIT1 KDM5A CUZD1 DHX40 ADAMTSL5 KATNAL1 C3orf62 NKX3-2 SRD5A3 PLP1 EIF2AK4 SMCR8 INSIG1 ZNF682 SEPTIN11 ROS1 HDGFL3 TEKTL1 CFAP97D1
GSDMD ZNF200 RNASEH1 ETHE1 NICN1 SH2B1 GGCT TMEM161B ECHDC2 EDEM1 PXN FPR3 CNNM3 SPOPL GIPC1 ABCC9 SLC38A2 TNRC6B TRIM56 REG3G ZNF350 SCMH1 JDP2 MVB12A VCPKMT
SLC38A7 NDUFB11 SPAG1 IBA57 PLA2G4A ZFR CYP11B2 ZBTB3 WFDC3 SORCS1 IFFO2 NEK9 SIRT7 LHX9 SUSD5 CYBA TRIM14 KLHL21 POLH CEP126 ZNF512B IDH3G PKIB FNDC10 BRI3BP
TAP1 ARFGEF3 SLURP1 KCNG3 AASS HCRTR2 PALB2 SLC7A14 GATC DAP SLC9A5 AMFR CELF6 DCUN1D3 MYH4 PNRC1 CLPTM1 DCSTAMP STAT5A LAMA4 SOX15 LRRC8B FGFBP3 NQO1 SSTR1
PET117 GPATCH1 ZNF397 TUBG2 VCPIP1 TGFBI RIC3 NOTO RNF151 COL5A3 SLA LGI3 MLIP GPR148 PRSS36 IRAK3 CYB5R4 AIMP1 ELF4 PHKA2 CHCHD5 TMED9 ANKRD24 ARHGEF33 PLEKHH1
FAHD2A HNRNPF PLPP3 YIPF3 NDUFC1 TRAPPC9 DHX30 SPATA24 TMEM74B NDUFA7 EXO1 ACTN1 SLC30A7 DPPA5 IRAK1 RBM15 CHST2 MIB1 SLC2A14 PACSIN3 GNAQ FAM149B1 NDUFV2 TMX2 UPK2
RGS5 CLDN12 CA8 DMAC1 PATZ1 TBC1D24 CCDC88B SLC16A2 TOX4 BECN1 PLB1 SWSAP1 ZNF433 FOXRED1 FBLN7 TACC1 CATSPER3 GHITM SEC14L3
